Gene list: PMC8298514-41467 2021 24813 MOESM22 ESM.xlsx-ZEB1 H3K27ac-SYMBOL ZEB1
Species: Homo sapiens
Database: Enrichr library Rummagene transcription factors
Study: PMC8298514
Set type: gene sets mined from supplementary tables of open-access papers
Resource: https://rummagene.com/

Genes (62):
- GFI1 (growth factor independent 1 transcriptional repressor)
- IL2RA (interleukin 2 receptor subunit alpha)
- CXCR4 (C-X-C motif chemokine receptor 4)
- CELF2 (CUGBP Elav-like family member 2)
- SIPA1L3 (signal induced proliferation associated 1 like 3)
- EHMT1 (euchromatic histone lysine methyltransferase 1)
- SIK1 (salt inducible kinase 1)
- ATP6V0C (ATPase H+ transporting V0 subunit c)
- POLR3K (RNA polymerase III subunit K)
- CEP131 (centrosomal protein 131)
- PAPOLG (poly(A) polymerase gamma)
- ADORA2A (adenosine A2a receptor)
- TMSB10 (thymosin beta 10)
- NID1 (nidogen 1)
- MKI67 (marker of proliferation Ki-67)
- BCL6 (BCL6 transcription repressor)
- TMEM121 (transmembrane protein 121)
- SKAP1 (src kinase associated phosphoprotein 1)
- NAIF1 (nuclear apoptosis inducing factor 1)
- MGAT5 (alpha-1,6-mannosylglycoprotein 6-beta-N-acetylglucosaminyltransferase)
- AGPAT5 (1-acylglycerol-3-phosphate O-acyltransferase 5)
- RUNX3 (RUNX family transcription factor 3)
- APBB1IP (amyloid beta precursor protein binding family B member 1 interacting protein)
- MAP3K8 (mitogen-activated protein kinase kinase kinase 8)
- N4BP3 (NEDD4 binding protein 3)
- RAB35 (RAB35, member RAS oncogene family)
- TAGAP (T cell activation RhoGTPase activating protein)
- TRAF3IP3 (TRAF3 interacting protein 3)
- CD83 (CD83 molecule)
- PAQR8 (progestin and adipoQ receptor family member 8)
- RASA3 (RAS p21 protein activator 3)
- BCOR (BCL6 corepressor)
- TMEM209 (transmembrane protein 209)
- IL2RB (interleukin 2 receptor subunit beta)
- UBE2T (ubiquitin conjugating enzyme E2 T)
- TMEM131L (transmembrane 131 like)
- ACADVL (acyl-CoA dehydrogenase very long chain)
- FSCN1 (fascin actin-bundling protein 1)
- CD37 (CD37 molecule)
- MAST3 (microtubule associated serine/threonine kinase 3)
- LRRK1 (leucine rich repeat kinase 1)
- DTX1 (deltex E3 ubiquitin ligase 1)
- RHOH (ras homolog family member H)
- GRHPR (glyoxylate and hydroxypyruvate reductase)
- CD6 (CD6 molecule)
- S1PR2 (sphingosine-1-phosphate receptor 2)
- MRPS18A (mitochondrial ribosomal protein S18A)
- ABT1 (activator of basal transcription 1)
- SPSB1 (splA/ryanodine receptor domain and SOCS box containing 1)
- RASSF3 (Ras association domain family member 3)
- SELPLG (selectin P ligand)
- LDLRAD4 (low density lipoprotein receptor class A domain containing 4)
- FAM78A (family with sequence similarity 78 member A)
- PLCG2 (phospholipase C gamma 2)
- CD244 (CD244 molecule)
- NLRP3 (NLR family pyrin domain containing 3)
- IL12RB1 (interleukin 12 receptor subunit beta 1)
- MKLN1 (muskelin 1)
- CBLB (Cbl proto-oncogene B)
- GDPD5 (glycerophosphodiester phosphodiesterase domain containing 5)
- ST6GAL1 (ST6 beta-galactoside alpha-2,6-sialyltransferase 1)
- MEAK7 (MTOR associated protein MEAK7)
